# preanal ganglion(WBbt:0005448)

Organism: Caenorhabditis elegans
Source: WormEnrichr library Anatomic Associations WormBase 2018
Set type: genes associated with an anatomical structure

Genes (27):
ida-1, mau-2, egl-44, ptc-3, aakg-5, icd-1, egl-19, acy-1, mtm-6, drp-1, gly-12, rsbp-1, nhx-5, sel-2, unc-63, exc-7, mek-1, unc-53, unc-119, clh-2, sem-4, lis-1, npr-1, unc-69, unc-16,
gly-13, aakg-4
